INPP5E (Homo sapiens): relations recorded in curated interaction databases

INPP5E interacts with CAMSAP2 (IntAct/BioGRID) [PMID 27173435]; CBY1 (IntAct/BioGRID) [PMID 27173435]; CDC25C (IntAct/BioGRID) [PMID 27173435]; CEP170 (IntAct/BioGRID) [PMID 27173435]; CGN (IntAct/BioGRID) [PMID 27173435]; CWC25 (IntAct/BioGRID) [PMID 27173435]; DCAF7 (IntAct/BioGRID) [PMID 27173435]; DCLK1 (IntAct/BioGRID) [PMID 27173435]; DENND1A (IntAct/BioGRID) [PMID 27173435]; DENND4A (IntAct/BioGRID) [PMID 27173435]; DENND4C (IntAct/BioGRID) [PMID 27173435]; EIF4E2 (IntAct/BioGRID) [PMID 27173435]; GIGYF1 (IntAct/BioGRID) [PMID 27173435]; GIGYF2 (IntAct/BioGRID) [PMID 27173435]; HDAC4 (IntAct/BioGRID) [PMID 27173435]; HDAC7 (IntAct/BioGRID) [PMID 27173435]; HNRNPH1 (BioGRID) [PMID 26760575]; HNRNPH2 (BioGRID) [PMID 35271311]; KCTD3 (IntAct/BioGRID) [PMID 27173435]; KIF13B (IntAct/BioGRID) [PMID 27173435]; KIF1C (IntAct/BioGRID) [PMID 27173435]; KSR1 (IntAct/BioGRID) [PMID 27173435]; LIMA1 (IntAct/BioGRID) [PMID 27173435]; LPIN3 (IntAct/BioGRID) [PMID 27173435]; LRFN1 (IntAct/BioGRID) [PMID 27173435].
INPP5E interacts with MAGI1 (IntAct/BioGRID) [PMID 27173435]; MAP3K21 (IntAct/BioGRID) [PMID 27173435]; MAPKAP1 (IntAct/BioGRID) [PMID 27173435]; MAST3 (IntAct/BioGRID) [PMID 27173435]; MTFR1L (IntAct/BioGRID) [PMID 27173435]; NADK (IntAct/BioGRID) [PMID 27173435]; NAV1 (IntAct/BioGRID) [PMID 27173435]; NF1 (IntAct/BioGRID) [PMID 27173435]; OSBPL6 (IntAct/BioGRID) [PMID 27173435]; PDE6D (IntAct/BioGRID) [PMID 27173435, 30257685, 33961781]; PHLDB2 (IntAct/BioGRID) [PMID 27173435]; PLEKHA7 (IntAct/BioGRID) [PMID 27173435]; PPM1H (IntAct/BioGRID) [PMID 27173435]; PTPN13 (IntAct/BioGRID) [PMID 27173435]; PTPN14 (IntAct/BioGRID) [PMID 27173435]; RAB11FIP2 (IntAct/BioGRID) [PMID 27173435]; RALGPS2 (IntAct/BioGRID) [PMID 27173435]; RASAL2 (IntAct/BioGRID) [PMID 27173435]; RPGR (IntAct/BioGRID) [PMID 27173435]; RPTOR (IntAct/BioGRID) [PMID 27173435]; RTKN (IntAct/BioGRID) [PMID 27173435]; SH3PXD2A (IntAct/BioGRID) [PMID 27173435]; SH3RF3 (IntAct/BioGRID) [PMID 27173435]; SIPA1L1 (IntAct/BioGRID) [PMID 27173435]; SRGAP2 (IntAct/BioGRID) [PMID 27173435].
INPP5E interacts with STARD13 (IntAct/BioGRID) [PMID 27173435]; TANC2 (IntAct/BioGRID) [PMID 27173435]; TESK2 (IntAct/BioGRID) [PMID 27173435]; TIAM1 (IntAct/BioGRID) [PMID 27173435]; TOP3B (BioGRID) [PMID 35748872]; TRIP4 (BioGRID) [PMID 27684187]; YWHAB (IntAct/BioGRID) [PMID 28514442, 33961781, 35271311]; YWHAE (IntAct/BioGRID) [PMID 27173435, 35271311, 36931259]; YWHAG (IntAct/BioGRID/HPRD) [PMID 15324660, 28514442, 33961781, 35271311, 36931259]; YWHAH (IntAct/BioGRID) [PMID 28514442, 33961781, 35271311, 36931259]; YWHAZ (BioGRID) [PMID 35271311]; ZBTB21 (IntAct/BioGRID) [PMID 27173435]; ZNF638 (IntAct/BioGRID) [PMID 27173435].
INPP5E is in a complex with AURKA (CORUM) [PMID 25395580]; PDE6D (CORUM) [PMID 27554114]; RPGR (CORUM) [PMID 27554114].